# metanephros development

Organism: Xenopus laevis
Source: Gene Ontology annotations
Aspect: biological process
Evidence codes: IEA electronic annotation; ISA sequence alignment; ISS sequence or structural similarity

The process whose specific outcome is the progression of the metanephros over time, from its formation to the mature structure. In mammals, the metanephros is the excretory organ of the fetus, which develops into the mature kidney and is formed from the rear portion of the nephrogenic cord. The metanephros is an endocrine and metabolic organ that filters the blood and excretes the end products of body metabolism in the form of urine.

Genes annotated directly (5):
- bmp7.L (bone morphogenetic protein 7, gene 1 L homeolog): acts upstream of or within, IEA
- bmp7.S (bone morphogenetic protein 7, gene 1 S homeolog): acts upstream of or within, IEA
- gdnf.L (glial cell derived neurotrophic factor L homeolog): acts upstream of or within, ISS
- irx3.L (iroquois homeobox 3 L homeolog): acts upstream of or within, ISA PMID:10457021
- pax8.L (paired box 8 L homeolog): acts upstream of or within, ISS

Further genes annotated to more specific terms (4):
- sall1.L (spalt-like transcription factor 1 L homeolog)
- sall1.S (spalt-like transcription factor 1 S homeolog)
- sall4.L (spalt-like transcription factor 4 L homeolog)
- tcf21.L (transcription factor 21 L homeolog)

Identifier: GO:0001656
Parent terms: is a kidney development
Child terms with annotated genes: metanephros morphogenesis (3); metanephric mesenchyme development (1); metanephric epithelium development (1); metanephric nephron development (4)
